postsynaptic density
Drosophila melanogaster, Gene Ontology annotations

An electron dense network of proteins within and adjacent to the postsynaptic membrane of an asymmetric, neuron-neuron synapse. Its major components include neurotransmitter receptors and the proteins that spatially and functionally organize them such as anchoring and scaffolding molecules, signaling enzymes and cytoskeletal components.

Identifier: GO:0014069
Synonyms: neuronal postsynaptic density; post synaptic density; post-synaptic density
Parent terms: is a postsynaptic specialization; part of asymmetric synapse
Child terms with annotated genes: postsynaptic density membrane (22)
Aspect: cellular component
Evidence codes: EXP inferred from experiment; IBA biological aspect of ancestor; IDA direct assay; IEA electronic annotation; ISS sequence or structural similarity

Genes annotated directly (6):
- Prosap (prosap): is active in, IBA | located in, IDA PMID:27225771; ISS
- homer (homer): located in, IEA
- PICK1 (Protein interacting with C kinase 1): is active in, IBA | located in, IEA
- Nmdar1 (NMDA receptor 1): located in, EXP PMID:15823532; IEA
- CG5087 (uncharacterized protein): located in, IEA
- nAChRalpha7 (nicotinic Acetylcholine Receptor alpha7): located in, IDA PMID:20951043

Genes annotated directly: is active in, IBA (5):
RhoGAP1A hts CaMKII Spn scrib

Further genes annotated to more specific terms (22):
Ir64a clumsy KaiR1D Ir21a GluRIB Cals GluRIIA GluRIA dlg1 Ir75d Nmdar2 inaE Ir76b GluRIIE GluRIIC Cln7 GluRIIB Ir93a Grik Ir8a siz GluRIID
